Organism: Schizosaccharomyces pombe
Source: Gene Ontology annotations
Aspect: molecular function
Evidence codes: IBA biological aspect of ancestor; IEA electronic annotation; IMP mutant phenotype

Genes annotated directly (1):
- arg11: enables, IMP PMID:1313366; IEA; IBA

GO term: N-acetyl-gamma-glutamyl-phosphate reductase (NADP+) activity
Catalysis of the reaction: N-acetyl-L-glutamate 5-semialdehyde + NADP+ + phosphate = N-acetyl-5-glutamyl phosphate + NADPH + H+.
Identifier: GO:0003942
Parent terms: is a oxidoreductase activity, acting on the aldehyde or oxo group of donors, NAD or NADP as acceptor
